# Asthenozoospermia

Organism: Homo sapiens
Source: Harmonizome dataset HuGE Navigator Gene-Phenotype Associations
Set type: phenotype
Association: gene-phenotype associations by automated GWAS curation
Measurement: genetic association by text-mining

loss or reduction of the mobility of the spermatozoa, frequently associated with infertility (Mammalian Phenotype Ontology, MP_0002675)

Genes (23):
- APOB (apolipoprotein B)
- AR (androgen receptor)
- CFTR (CF transmembrane conductance regulator)
- CLCA4 (chloride channel accessory 4)
- DNAH11 (dynein axonemal heavy chain 11)
- DNAH5 (dynein axonemal heavy chain 5)
- DNAI1 (dynein axonemal intermediate chain 1)
- DPF3 (double PHD fingers 3)
- DSCAML1 (DS cell adhesion molecule like 1)
- EPHX1 (epoxide hydrolase 1)
- EPHX2 (epoxide hydrolase 2)
- FSHR (follicle stimulating hormone receptor)
- GSTM1 (glutathione S-transferase mu 1)
- GSTP1 (glutathione S-transferase pi 1)
- HFE (homeostatic iron regulator)
- IL6 (interleukin 6)
- KLHL10 (kelch like family member 10)
- MT-CYB (mitochondrially encoded cytochrome b)
- MT-ND4 (mitochondrially encoded NADH dehydrogenase 4)
- NFE2L2 (NFE2 like bZIP transcription factor 2)
- NOS3 (nitric oxide synthase 3)
- SLC26A8 (solute carrier family 26 member 8)
- TNF (tumor necrosis factor)
